# lac

Organism: Homo sapiens
Source: Harmonizome dataset GeneRIF Biological Term Annotations
Set type: biological term
Association: gene-biological term associations from literature-supported statements describing functions of genes
Measurement: association by literature curation

Genes (8):
HOXB7, ANXA5, NEWENTRY, TGFBR2, APOH, MMP7, PTGS2, FOXO3
